# TNFAIP3

Organism: Homo sapiens
Source: Enrichr library BioPlex 2017
Set type: proteins that physically interact with the named protein or belong to its complex
Resource: http://bioplex.hms.harvard.edu/

Genes (14):
AIDA ANKRD13D ARIH1 KCTD10 NEDD4L OTUD5 PCDHB5 RNF114 RNF166 SHKBP1 SRC TAX1BP1 TBC1D24 UBB
